Organism: Homo sapiens
Source: Enrichr library BioPlex 2017
Set type: proteins that physically interact with the named protein or belong to its complex
Resource: http://bioplex.hms.harvard.edu/

Genes (13):
- BHLHA15 (basic helix-loop-helix family member a15)
- E4F1 (E4F transcription factor 1)
- H2AX (H2A.X variant histone)
- NOP53 (NOP53 ribosome biogenesis factor)
- RPS2 (ribosomal protein S2)
- RPSA (ribosomal protein SA)
- RRS1 (regulator of ribosome synthesis 1)
- SART3 (spliceosome associated factor 3, U4/U6 recycling protein)
- SURF2 (surfeit 2)
- THUMPD1 (THUMP domain 1 NAT10 acetyltransferase adaptor)
- ZC3HAV1 (zinc finger CCCH-type containing, antiviral 1)
- ZCRB1 (zinc finger CCHC-type and RNA binding motif containing 1)
- ZNF324B (zinc finger protein 324B)

Gene set: YBX1
